Organism: Macaca mulatta
Source: Gene Ontology annotations
Aspect: biological process
Evidence codes: IEA electronic annotation

Genes annotated directly: involved in, IEA (12):
- A0A1D5QW44
- A0A5F8AC01
- AZIN1 (antizyme inhibitor 1)
- AZIN2 (antizyme inhibitor 2)
- LOC705256 (antizyme inhibitor 2-like)
- METTL13 (methyltransferase 13, eEF1A N-terminus and K55)
- OAZ1 (ornithine decarboxylase antizyme 1)
- OAZ2 (ornithine decarboxylase antizyme 2)
- ODC1 (ornithine decarboxylase 1)
- SAT1 (spermidine/spermine N1-acetyltransferase 1)
- SMS (spermine synthase)
- SRM (spermidine synthase)

Further genes annotated to more specific terms (2):
MTG1, AMD1

GO term: polyamine biosynthetic process
The chemical reactions and pathways resulting in the formation of polyamines, any organic compound containing two or more amino groups.
Identifier: GO:0006596
Synonyms: polyamine anabolism; polyamine biosynthesis; polyamine formation; polyamine synthesis
Parent terms: is a polyamine metabolic process; is a biogenic amine biosynthetic process
Child terms with annotated genes: spermine biosynthetic process (2); spermidine biosynthetic process (3); putrescine biosynthetic process (6)
